# ADNP

Organism: Homo sapiens
Source: Harmonizome dataset Pathway Commons Protein-Protein Interactions
Set type: interacting protein
Association: protein-protein associations from low-throughput or high-throughput protein-protein interaction data
Measurement: association by data aggregation

activity-dependent neuroprotector homeobox. Vasoactive intestinal peptide is a neuroprotective factor that has a stimulatory effect on the growth of some tumor cells and an inhibitory effect on others. This gene encodes a protein that is upregulated by vasoactive intestinal peptide and may be involved in its stimulatory effect on certain tumor cells. The encoded protein contains one homeobox and nine zinc finger domains, suggesting that it functions as a transcription factor. This gene is also upregulated in normal proliferative tissues. Finally, the encoded protein may increase the viability of certain cell types through modulation of p53 activity. Alternatively spliced transcript variants encoding the same protein have been described. [provided by RefSeq, Jul 2008] (NCBI Entrez Gene Database, 23394)

Genes (1375):
A2M, ABCA1, ABCA9, ABCB1, ABCF1, ABCF3, ABRA, ACACA, ACACB, ACADM, ACIN1, ACP2, ACTB, ACTC1, ACTG1, ACTL6A, ACTR1A, ACTR2, ADAMTS20, ADGRE5, ADH5, ADIPOR1, ADNP2, AFAP1, AFG2A,
AFG2B, AGK, AGL, AGPAT1, AGPS, AHDC1, AHNAK, AHNAK2, AIFM1, AIFM2, AJAP1, AKAP8, AKAP8L, ALPK3, ANAPC1, ANAPC2, ANAPC7, ANLN, ANXA11, ANXA2, ANXA7, AP1B1, AP3B1, AP4B1, APBB1IP,
API5, APMAP, AQR, ARAP1, ARCN1, ARF4, ARF5, ARFGAP1, ARFGEF2, ARFIP1, ARG1, ARGLU1, ARHGEF1, ARHGEF2, ARID1A, ARID4A, ARID4B, ARID5B, ASAH1, ATAD2, ATE1, ATG2B, ATM, ATP1B3, ATP2A3,
ATP5F1C, ATP5MF, ATP5PO, ATP6AP1, ATP6V1D, ATR, ATRX, AURKA, AURKB, BABAM1, BAG2, BAHCC1, BARD1, BAZ1A, BAZ1B, BBX, BCAS2, BCL11A, BCL11B, BCL7A, BCL7C, BCLAF1, BDH1, BEND3, BICRA,
BID, BLM, BMI1, BPTF, BRCA1, BRD10, BRD2, BRD4, BRD7, BRD8, BRIX1, BRMS1, BRMS1L, BRWD1, BSG, BTAF1, BTD, BTN2A1, BUB1, BUB1B, BUB3, BZW1, BZW2, C2orf69, C4A,
CACNA1G, CAD, CALCOCO2, CALD1, CALM1, CALU, CAMK2D, CAND1, CAPG, CAPZA1, CARD10, CAVIN1, CAVIN3, CBFB, CBX1, CBX3, CBX5, CCDC148, CCM2L, CCNB1, CCNT1, CCT2, CCT3, CCT4, CCT5,
CCT6A, CCT7, CCT8, CD109, CD276, CD36, CD44, CDC16, CDC20, CDC23, CDC26, CDC27, CDC42EP1, CDC5L, CDC73, CDCA8, CDK1, CDK12, CDK2AP1, CDK3, CDK5RAP2, CDK9, CDKN2AIP, CDV3, CDYL,
CEBPZ, CENPV, CEP170, CEP55, CFAP91, CFL1, CHAF1A, CHAF1B, CHAMP1, CHCHD3, CHD1L, CHD3, CHD4, CHD5, CHD7, CHD8, CHEK1, CHERP, CKAP4, CKAP5, CLASP1, CLEC11A, CLINT1, CLN5, CLP1,
CLPB, CLPTM1, CLSTN1, CLU, CNOT1, CNOT10, CNOT11, CNOT12, CNOT3, CNOT4, CNTN5, COL5A1, COLGALT1, COPA, COPB1, COPB2, COPG1, COPG2, COPS3, COPS5, COPS6, CPNE3, CPSF1, CPSF2, CPSF3,
CPSF4, CPSF7, CPT1A, CROCC, CRTAP, CSE1L, CSF1, CSK, CSMD2, CSNK2A1, CSNK2B, CSTF3, CTBP1, CTNNA1, CTNND1, CTPS1, CTR9, CTSD, CTTN, CUL1, CWC15, CYBA, CYC1, CYP2U1, DACT1,
DCTN1, DCTN2, DDB1, DDX1, DDX17, DDX19A, DDX19B, DDX20, DDX21, DDX23, DDX24, DDX27, DDX39A, DDX39B, DDX3X, DDX41, DDX42, DDX46, DDX47, DDX5, DDX51, DDX6, DEK, DENND3, DENND6B,
DEPDC7, DHX15, DHX58, DHX8, DHX9, DIAPH1, DIAPH3, DICER1, DIDO1, DIP2B, DIRAS2, DKC1, DMAP1, DNAH8, DNAJA1, DNAJA2, DNAJA3, DNAJB11, DNAJB12, DNAJB2, DNAJB6, DNAJC13, DNASE2, DNM1L, DNM2,
DNTTIP1, DNTTIP2, DOCK1, DOCK2, DOCK5, DOCK8, DPF2, DPM1, DPP7, DRG1, DSG1, DSN1, DSP, DTNA, DTYMK, DUSP15, DYNC1H1, DYNC1LI1, DYNC1LI2, DYNLRB1, EBNA1BP2, ECE1, ECSIT, ECT2, EDC4,
EED, EEF1A1, EEF1G, EEFSEC, EFTUD2, EHD1, EHD4, EHHADH, EHMT1, EHMT2, EIF2B4, EIF2D, EIF2S1, EIF2S2, EIF2S3, EIF3B, EIF3E, EIF3G, EIF3H, EIF3I, EIF3L, EIF4A1, EIF4A2, EIF4A3, EIF4G2,
EIF5B, ELAVL1, ELF2, ELFN1, ELP1, EMC1, EMD, EMSY, ENAH, EP400, EPB41L3, EPC1, EPPK1, EPS8L2, ERAL1, ERBIN, ERC1, ERCC1, ERCC6L, ERLIN2, ERO1A, ERP44, ESD, ETF1, ETV3,
ETV5, ETV6, EWSR1, EXOC1, EXOC2, EXOC3, EXOC4, EXOC5, EXOC7, EXOSC1, EXOSC10, EXOSC6, EYS, FAF1, FAF2, FAM117B, FANCD2, FANCI, FANCM, FASN, FASTKD1, FAT1, FBN1, FEN1, FERMT1,
FERMT3, FHL2, FHOD1, FIP1L1, FKBP10, FKBP9, FLNA, FMN1, FN1, FOLR1, FOSL1, FOSL2, FOXC2, FOXP1, FRMD6, FRMPD4, FUBP1, FUS, FYTTD1, FZD10, FZR1, G3BP2, GAA, GABRR1, GANAB,
GAPDH, GATAD1, GATAD2A, GATAD2B, GBA1, GCFC2, GCN1, GEMIN2, GEMIN4, GEMIN5, GEMIN6, GFPT1, GLMP, GMPS, GNA14, GNAS, GNB3, GNS, GOLGB1, GPR158, GPS2, GSDME, GSE1, GSK3B, GSPT1,
GTF2I, GTF3C1, GTF3C2, GTF3C3, GTF3C4, GTF3C5, GTPBP1, GTPBP4, GULP1, GUSB, H1-1, H1-10, H2AC4, H2AC7, H2AZ1, H2AZ2, H2BC14, H2BC3, H2BC7, H3-3A, H3-4, H3C2, H4C6, HADHB, HAUS7,
HBS1L, HCFC2, HDAC1, HDAC11, HDAC2, HDIP1, HDLBP, HEATR1, HELLS, HEXA, HHIP, HIC2, HIP1R, HIRA, HJURP, HK1, HLTF, HMG20A, HMG20B, HNRNPA0, HNRNPA1, HNRNPA2B1, HNRNPA3, HNRNPAB, HNRNPC,
HNRNPD, HNRNPF, HNRNPH1, HNRNPK, HNRNPM, HNRNPR, HNRNPU, HOXA10, HOXB5, HSD17B12, HSD17B4, HSP90AA1, HSP90AB1, HSP90B1, HSPA12A, HSPA13, HSPA1B, HSPA5, HSPA6, HSPA8, HSPB1, HSPD1, HTATSF1, HUWE1, HYOU1,
IDH2, IGF2BP2, IGF2BP3, IGF2R, IK, IKZF1, IKZF2, IL16, IL1B, ILF2, ILF3, ILK, IMMT, IMPDH2, INCENP, ING1, ING2, INSM1, INTS1, INTS12, INTS13, INTS3, INTS6, INTS8, IPO5,
IPO7, IPO8, IPO9, IQGAP1, ITGA3, ITGA5, ITGAL, ITGAV, ITGB1, ITPK1, JUN, KALRN, KANK2, KANSL1, KARS1, KCNG3, KDM1A, KDM5A, KHDRBS1, KIAA0319, KIF11, KIF12, KIF20B, KIF21A, KIF27,
KIF2C, KIF4A, KIFBP, KLF10, KMT2A, KMT2D, KNL1, KPNA1, KPNA2, KPNA3, KPNA4, KPNA6, KPNB1, KTI12, L1CAM, LAMA5, LAMC1, LAMP1, LAMP2, LAS1L, LBX2, LCN12, LDLRAP1, LENG9, LGALS1,
LGALS3BP, LGALS7B, LIMS1, LMNA, LMO7, LNPEP, LOX, LRIF1, LRP1B, LRRC1, LRRC40, LRRC47, LRWD1, LUC7L2, LUZP1, M6PR, MACF1, MAD1L1, MAGEB10, MAGED2, MAGEE2, MAGI1, MAIP1, MAN2B1, MAP1A,
MAP1LC3B, MAP2K2, MAP2K3, MAP2K4, MAP2K7, MAP3K1, MAP3K5, MAP3K7, MAP7, MAP7D1, MAP7D3, MARCKS, MARK2, MAST4, MATN4, MATR3, MAU2, MAX, MBD2, MBD3, MCCC2, MCF2L2, MCM2, MCM4, MCTP2,
MDN1, MED12, MED12L, MED16, MED4, MELK, METTL13, MFHAS1, MIB1, MIDEAS, MIER1, MIER2, MIER3, MIS12, MLF2, MLH1, MLKL, MORF4L1, MORF4L2, MPP2, MRE11, MRGBP, MRPL14, MRPL53, MRTFA,
MSH2, MSH3, MSH6, MTA1, MTA2, MTA3, MTREX, MTRF1, MUC3A, MUC5AC, MVP, MYBBP1A, MYC, MYCBP2, MYH9, MYO15B, MYO18A, MYO1D, MZT2B, NABP2, NACC1, NAIP, NAP1L1, NARF, NAT10,
NAV3, NBN, NCAPD2, NCAPG, NCAPH, NCEH1, NCOR1, NCOR2, NCSTN, NDC80, NDUFA10, NDUFAF3, NDUFS2, NELFB, NELFCD, NF1, NFIA, NFIC, NFIL3, NFKB2, NIBAN2, NINL, NIPBL, NLN, NOLC1,
NOMO1, NOMO2, NONO, NOP2, NOP56, NPC1, NPC1L1, NPM1, NPR1, NPTX2, NR2C2, NR2F2, NR2F6, NRDC, NRG1, NSF, NSL1, NSUN5, NUCLEOLIN, NUDC, NUDT21, NUF2, NUP107, NUP133, NUP153,
NUP155, NUP210, NUP37, NUP85, NUP93, NUP98, OBI1, OBSCN, OLA1, OPA1, OPHN1, ORC2, ORC3, OTUD4, OXSR1, P3H1, P4HA1, P4HTM, PABPC1, PABPN1, PADI2, PAK1, PAK4, PALD1, PARP1,
PARP4, PARVA, PARVB, PAXBP1, PAXIP1, PBRM1, PCBP1, PCBP2, PCF11, PCNA, PCNT, PCYOX1, PDCD11, PDCD6IP, PDHA2, PDLIM4, PDLIM7, PDS5B, PELO, PELP1, PES1, PFDN2, PFDN5, PFDN6, PFKM,
PFKP, PGD, PHF12, PHF20, PHF21A, PHF6, PHGDH, PHIP, PHLDB2, PICALM, PIGR, PIGS, PIGT, PIK3R4, PITX2, PKM, PKN2, PKP3, PLA2G15, PLA2G4A, PLCG1, PLEC, PLEKHH1, PLK1, PLOD1,
PLOD2, PLOD3, PLRG1, PLXNB2, PMF1, PML, PNN, PODXL2, POFUT4, POGZ, POLD1, POLE, POLG, POLR1A, POLR1C, POLR2A, POLR2B, POLR2E, POLR3A, POLR3D, POLR3E, POP4, POTEE, PPA2, PPAN,
PPFIA1, PPIP5K2, PPM1D, PPP1CA, PPP2CA, PPP2CB, PPP2R1A, PPP2R1B, PPP2R3B, PPP2R5A, PPP2R5E, PPP6R1, PPP6R3, PPT1, PRCC, PREX2, PRG4, PRKACA, PRKAG1, PRKAR1B, PRKDC, PRP4K, PRPF19, PRPF3, PRPF40A,
PRPF6, PRPF8, PRR11, PRR14, PRRC2A, PSAP, PSMA3, PSMC1, PSMC2, PSMC3, PSMC4, PSMC5, PSMC6, PSMD1, PSMD11, PSMD12, PSMD13, PSMD2, PSMD3, PSTPIP2, PTBP1, PTBP2, PTBP3, PUF60, PUM1,
PUM2, PURA, PWP1, PWWP2A, QPCTL, RAB11FIP5, RACGAP1, RAD18, RAD21, RAD50, RAE1, RAG1, RALGAPA1, RALY, RANBP2, RANGAP1, RARS1, RAVER1, RB1, RBBP4, RBBP5, RBBP7, RBFA, RBFOX2, RBM10,
RBM12B-AS1, RBM14, RBM15, RBM17, RBM22, RBM28, RBM34, RBM39, RBM4, RBM45, RBM7, RBMS2, RBMX, RBPJ, RCN1, RCN2, RCOR1, RCOR2, RCOR3, RERE, RFC2, RFC3, RFC4, RFC5, RFX1,
RFX5, RFX7, RIF1, RIMS2, RING1, RIOK1, RLF, RNF130, RNF17, RNF2, RNF32-DT, ROCK2, RPL12, RPL13, RPL19, RPL22, RPL23A, RPL24, RPL26, RPL26L1, RPL3, RPL31, RPL36, RPL4, RPL5,
RPL7A, RPL8, RPLP0, RPP30, RPRD2, RPS13, RPS14, RPS16, RPS18, RPS19, RPS2, RPS21, RPS25, RPS27L, RPS3, RPS6KA4, RPS6KB2, RREB1, RRM1, RRP12, RRP1B, RRS1, RTCB, RUNX1, RUNX2,
RUVBL1, RUVBL2, RXRB, SACS, SAMD9L, SAP130, SAP18, SAP30, SAP30L, SART1, SBNO2, SCAF8, SCAI, SCARB1, SCARB2, SCRIB, SCYL2, SDF2L1, SDF4, SDHA, SEC11C, SEC16A, SEC23A, SEC23B, SEC24C,
SEC31B, SEH1L, SEL1L, SENP3, SENP7, SEPTIN2, SEPTIN7, SEPTIN9, SERPINA1, SERPINH1, SETD3, SETX, SF3A1, SF3A2, SF3A3, SF3B1, SF3B2, SF3B3, SF3B4, SFI1, SFPQ, SGO1, SGO2, SGSH, SH3BP4,
SH3RF1, SHANK2, SHC1, SHE, SHOC2, SHROOM3, SIAE, SIN3A, SIN3B, SINHCAF, SIPA1L3, SIRT7, SLC25A10, SLC25A42, SLC3A2, SMARCA1, SMARCA2, SMARCA4, SMARCA5, SMARCAD1, SMARCB1, SMARCC1, SMARCC2, SMARCD1, SMARCE1,
SMC1A, SMC2, SMC3, SMC4, SMC6, SMCHD1, SMG6, SMN2, SMTN, SMYD4, SNAPC4, SND1, SNRNP200, SNRNP40, SNRNP70, SNRPA, SNRPA1, SNRPB2, SNRPD1, SNRPD2, SNRPD3, SNRPE, SNRPF, SNUPN, SNW1,
SNX12, SNX19, SNX2, SON, SPATA31H1, SPEN, SPTAN1, SPTBN1, SQOR, SQSTM1, SREK1, SRP19, SRP54, SRP68, SRP72, SRP9, SRRM1, SRRM2, SRSF1, SRSF11, SRSF2, SRSF3, SRSF4, SRSF5, SRSF6,
SRSF7, SSBP1, SSH1, SSR1, SSUH2, ST6GALNAC6, STAB1, STAG1, STAG2, STAT3, STK24, STOM, STT3A, STT3B, SUCLG1, SUCLG2, SUDS3, SUGT1, SUMF1, SUMO1, SUMO2, SUN2, SUPT16H, SUPV3L1, SUV39H1,
SUV39H2, SUZ12, SYMPK, SYNCRIP, SYNE1, SYNE2, TAF12, TAF15, TAF2, TAF5L, TAF9, TANC2, TAOK1, TARDBP, TBL1XR1, TBL2, TCF12, TCP1, TDG, TENM2, TEX2, TF, TFAM, TFIP11, TFRC,
THAP1, THOC1, THOC2, THRAP3, TIAL1, TIMM50, TKT, TLN1, TLN2, TMEM131L, TMOD3, TMPO, TMPRSS11A, TMX3, TNFAIP2, TNFRSF18, TNPO1, TNR, TNRC18, TNS2, TOX4, TP53, TPBG, TPH1, TPP1,
TPR, TPX2, TRABD2A, TRAK1, TRAP1, TREML2, TRERF1, TRIM21, TRIM28, TRIP12, TRIP13, TRMT1L, TRMT61A, TRPM1, TRRAP, TRUB1, TSG101, TSN, TSPEAR, TTC27, TTF2, TTK, TUBA1C, TUBA3E, TUBA4A,
TUBB, TUBB1, TUBB3, TUBB4A, TUBB4B, TUBB6, TUBG1, TUBGCP2, TUBGCP3, TUBGCP4, TUFM, TUT4, TWF1, TXN, TXNDC15, U2AF1, U2AF2, U2SURP, UBA1, UBA5, UBA52, UBC, UBE2M, UBE2N, UBE2Q1,
UBE2S, UBL4A, UBN1, UBR5, UBTF, UCHL5, UMPS, UNC45A, UPF1, UPF2, UQCRFS1, USO1, USP10, USP24, USP36, USP39, USP48, USP7, UTP14A, UTP18, UTP4, UTP6, VASP, VBP1, VIM,
VPS33A, VPS33B, VPS36, VPS37C, VPS51, VRK1, WAPL, WDFY3, WDR18, WDR33, WDR36, WDR5, WDR74, WIPF1, WIZ, WRN, WRNIP1, XAB2, XKRX, XPO5, XPO6, XRCC4, XRCC5, XRCC6, XRN2,
XYLT1, YAF2, YBX1, YBX2, YBX3, YEATS4, YLPM1, YTHDC2, YWHAE, YY1, ZBED4, ZBTB18, ZBTB2, ZBTB40, ZBTB7C, ZC3H18, ZC3H7B, ZC3HC1, ZFHX3, ZFP1, ZFP82, ZFR, ZMYM2, ZMYM3, ZMYND8,
ZNF106, ZNF16, ZNF195, ZNF217, ZNF227, ZNF264, ZNF274, ZNF280D, ZNF283, ZNF302, ZNF324, ZNF324B, ZNF326, ZNF354B, ZNF45, ZNF460, ZNF462, ZNF483, ZNF512B, ZNF516, ZNF518A, ZNF521, ZNF541, ZNF552, ZNF566,
ZNF568, ZNF569, ZNF585A, ZNF585B, ZNF586, ZNF592, ZNF609, ZNF620, ZNF625, ZNF638, ZNF649, ZNF670, ZNF687, ZNF688, ZNF689, ZNF703, ZNF724, ZNF740, ZNF747, ZNF764, ZNF773, ZNF8, ZNF827, ZNF829, ZZEF1

Link: http://www.ncbi.nlm.nih.gov/gene/23394
